Gene list: Endothelial Cell Blood Vessel Human
Species: Homo sapiens
Database: Enrichr library CellMarker 2024
Set type: marker genes of a cell type
Resource: http://bio-bigdata.hrbmu.edu.cn/CellMarker/

Genes (66):
NECTIN2, MCAM, CD34, APLNR, SCO2, FLT4, ECSCR, S1PR1, VCAM1, PROCR, S1PR2, ACKR5, S1PR3, THBD, FLT1, CD248, KDR, MRC1, ICAM1, TEK, BSG, ITGB2, STAB1, TIE1, CDH1,
CD36, TNFRSF1B, ANPEP, TNFRSF1A, PLXDC1, DCBLD2, ICAM2, ITGB3, PECAM1, KLF4, VEGFA, S1PR4, GJA4, PROX1, S1PR5, FABP5, ENTPD1, SLAMF1, VEGFC, COLEC12, CCL21, FABP6, THSD1, TNFRSF10B, ESAM,
CD93, CLEC4M, TNFRSF10A, THSD7A, SELP, CD40, CD151, CD160, LYVE1, CD81, ACKR1, SELE, COLEC11, STAB2, ANTXR1, AGGF1
